diencephalon lateral wall marginal layer
Mus musculus, Alliance of Genome Resources curated wild-type expression

Identifier: EMAPA:16907
Parent terms: is a diencephalon marginal layer; part of diencephalon lateral wall
Aspect: anatomical structure

Genes expressed here (26):
- Pcdh20 (protocadherin 20): (TS23, RNA in situ) PMID:21267068
- Dnajc6 (DnaJ heat shock protein family (Hsp40) member C6): (TS23, RNA in situ) PMID:21267068
- Sall1 (spalt like transcription factor 1): (TS23, RNA in situ) PMID:21267068
- Rit2 (Ras-like without CAAX 2): (TS23, RNA in situ) PMID:21267068
- Elmo1 (engulfment and cell motility 1): (TS23, RNA in situ) PMID:21267068
- Crym (crystallin, mu): (TS23, RNA in situ) PMID:21267068
- Onecut1 (one cut domain, family member 1): (TS23, RNA in situ) PMID:21267068
- Map3k12 (mitogen-activated protein kinase kinase kinase 12): (TS18, immunohistochemistry) PMID:15749080
- Efnb1 (ephrin B1): (TS21, RNA in situ) PMID:7649373
- Serpine2 (serine (or cysteine) peptidase inhibitor, clade E, member 2): (TS23, RNA in situ) PMID:21267068
- Pitx3 (paired-like homeodomain transcription factor 3): (TS23, RNA in situ) PMID:21267068
- P2rx3 (purinergic receptor P2X, ligand-gated ion channel, 3): (TS19, immunohistochemistry) PMID:12351197
- Gabra2 (gamma-aminobutyric acid type A receptor subunit alpha 2): (TS23, RNA in situ) PMID:21267068
- Uncx (UNC homeobox): (TS23, RNA in situ) PMID:21267068
- Fbln1 (fibulin 1): (TS21, RNA in situ) PMID:8850569
- Scrn1 (secernin 1): (TS23, RNA in situ) PMID:21267068
- Pitx2 (paired-like homeodomain transcription factor 2): (TS17, immunohistochemistry) PMID:12453462
- Mpdz (multiple PDZ domain crumbs cell polarity complex component): (TS23, RNA in situ) PMID:21267068
- Cbx1 (chromobox 1): (TS23, RNA in situ) PMID:21267068
- Gdf10 (growth differentiation factor 10): (TS23, RNA in situ) PMID:21267068
- Dner (delta/notch-like EGF repeat containing): (TS23, RNA in situ) PMID:21267068
- Oprl1 (opioid receptor-like 1): (TS23, RNA in situ) PMID:21267068
- Zcchc12 (zinc finger, CCHC domain containing 12): (TS23, RNA in situ) PMID:21267068
- Washc5 (WASH complex subunit 5): (TS23, RNA in situ) PMID:21267068
- Mid1 (midline 1): (TS23, RNA in situ) PMID:21267068
- Sorcs2 (sortilin-related VPS10 domain containing receptor 2): (TS19, RNA in situ) PMID:11165493
